Organism: Homo sapiens
Source: miEAA, miRTarBase mature

microRNAs (15):
- hsa-miR-2681-5p
- hsa-miR-335-5p
- hsa-miR-378a-3p
- hsa-miR-378b
- hsa-miR-378c
- hsa-miR-378d
- hsa-miR-378e
- hsa-miR-378f
- hsa-miR-378h
- hsa-miR-378i
- hsa-miR-3960
- hsa-miR-422a
- hsa-miR-4467
- hsa-miR-4638-3p
- hsa-miR-8072

microRNA set: CELF4
